substrate-dependent cell migration
Rattus norvegicus, Gene Ontology annotations

The orderly movement of a cell from one site to another along a substrate such as the extracellular matrix; the migrating cell forms a protrusion that attaches to the substrate.

Identifier: GO:0006929
Synonyms: substrate-bound cell migration
Parent terms: is a cell migration
Child terms with annotated genes: substrate-dependent cell migration, cell extension (8); substrate-dependent cell migration, cell attachment to substrate (3); substrate-dependent cell migration, cell contraction (1); negative regulation of cell adhesion involved in substrate-bound cell migration (4); substrate-dependent cerebral cortex tangential migration (3)
Aspect: biological process
Evidence codes: IEA electronic annotation; ISO sequence orthology; ISS sequence or structural similarity

Genes annotated directly (4):
- Epha8 (Eph receptor A8): involved in, ISS; ISO
- Anks1a (ankyrin repeat and sterile alpha motif domain containing 1A): involved in, IEA; ISO
- Itga2 (integrin subunit alpha 2): involved in, IEA; ISO
- Itga11 (integrin subunit alpha 11): acts upstream of or within, ISO | involved in, IEA; ISO

Genes annotated directly: acts upstream of or within, ISO (5):
Cspg4, Ston1, Fmnl1, Snai2, Pdgfb

Further genes annotated to more specific terms (18):
- Epb41l5 (erythrocyte membrane protein band 4.1 like 5)
- Cttn (cortactin)
- Itgb1bp1 (integrin subunit beta 1 binding protein 1)
- Ntn1 (netrin 1)
- Slit2 (slit guidance ligand 2)
- Atp5f1b (ATP synthase F1 subunit beta)
- Ptprc (protein tyrosine phosphatase, receptor type, C)
- Nck1 (NCK adaptor protein 1)
- Fgfr1 (Fibroblast growth factor receptor 1)
- Abcc9 (ATP binding cassette subfamily C member 9)
- Shtn1 (shootin 1)
- Nrp1 (neuropilin 1)
- P2ry12 (purinergic receptor P2Y12)
- Spag6l (sperm associated antigen 6-like)
- Myh10 (myosin heavy chain 10)
- Robo1 (roundabout guidance receptor 1)
- Abl2 (ABL proto-oncogene 2, non-receptor tyrosine kinase)
- Tnfrsf12a (TNF receptor superfamily member 12A)
